Organism: Sus scrofa
Source: Gene Ontology annotations
Aspect: biological process
Evidence codes: IBA biological aspect of ancestor; IDA direct assay; IEA electronic annotation

Genes annotated directly (1):
- MIOX (myo-inositol oxygenase): involved in, IDA PMID:11716759; IEA; IBA

GO term: inositol catabolic process
The chemical reactions and pathways resulting in the breakdown of inositol, 1,2,3,4,5,6-cyclohexanehexol, a growth factor for animals and microorganisms.
Identifier: GO:0019310
Synonyms: inositol breakdown; inositol catabolism; inositol degradation; vitamin Bh catabolic process; vitamin Bh catabolism
Parent terms: is a inositol metabolic process; is a polyol catabolic process
